Gene set: PMC6042247-NIHMS966841-supplement-Sup Table 2.xlsx-Gene Sets-NEK5 NEK5
Species: Homo sapiens
Database: Enrichr library Rummagene kinases
Study: PMC6042247
Set type: gene sets mined from supplementary tables of open-access papers
Resource: https://rummagene.com/

Genes (32):
ABCB6, ABHD6, AGPAT4, APLP2, BLVRA, BRCA1, CBR4, CD44, CDC20, CDCP1, COPA, COPS5, ERBB2, ICAM5, INPP5F, IRF5, ITGA5, ITIH4, MRPS11, MYBPC3, PCSK9, PSRC1, RASAL2, RASSF6, RDH11,
SGMS2, SLC2A5, SLC4A8, SPHK1, SS18, TM4SF1, XPO1
